BATF2 (Homo sapiens): relations recorded in MSigDB transcription factor motif sets

BATF2 has its expression controlled by ELK1; ETV4; GABPA; GABPB1; GABPB2; IRF1; IRF7; IRF8; MYC; STAT1; STAT2; TP53.